# nucleoplasm

Organism: Xenopus laevis
Source: Gene Ontology annotations
Aspect: cellular component
Evidence codes: IDA direct assay; IEA electronic annotation; ISS sequence or structural similarity; TAS traceable author statement

That part of the nuclear content other than the chromosomes or the nucleolus.

Genes annotated directly: located in, ISS (8):
- fmr1.L (fragile X messenger ribonucleoprotein 1 L homeolog)
- fmr1.S (fragile X messenger ribonucleoprotein 1 S homeolog)
- gckr.L (glucokinase regulator L homeolog)
- maea.S (macrophage erythroblast attacher S homeolog)
- ncbp2.L (nuclear cap binding protein subunit 2 L homeolog)
- npat.S (nuclear protein, ataxia-telangiectasia locus S homeolog)
- pax8.L (paired box 8 L homeolog)
- pola1.S (polymerase (DNA directed), alpha 1, catalytic subunit S homeolog)

Genes annotated directly: located in, IEA (242):
abcf1.L, ahctf1.L, ak6.L, ak6.S, alkbh2.L, aptx.L, aqr.L, atad2b.L, bcl11a.L, bcl11a.S, bcl11b.L, bcl11b.S, bms1.L, bop1.L, bop1.S, brms1.L, brms1l.L, brms1l.S, camkk1.S, camkk2.L, camkk2.S, cbll1.L, cbll1.S, ccnl1.L, ccnl1.S,
ccnl2.L, ccnl2.S, cdkn2aip.L, cdkn2aip.S, chek2.L, cirbp.L, cirbp.S, cpsf6.L, cul1.L, cul1.S, dag1.L, dag1.S, daxx.L, ddx49.L, ddx49.S, ddx55.S, dhx9.S, dimt1.L, dis3.L, e4f1.L, e4f1.S, eaf1.L, eaf1.S, eaf2.L, eaf2.S,
egr3.L, egr3.S, eny2.L, eny2.S, exosc10.L, exosc4.S, fam110d.L, fbl.S, fen1.L, fen1.S, gemin6.L, gemin6.S, glis2.L, glis2.S, hipk1.L, hipk1.S, hipk2.L, hipk3.L, hipk3.S, hnrnph1.L, hnrnph1.S, hnrnpk.L, hnrnpk.S, hnrnpr.L, hnrnpr.S,
imp4.S, jarid2.L, jarid2.S, kdm5a.L, kdm6b.L, kdm6b.S, krt8.L, krt8.S, larp7.L, lef1.L, lef1.S, lmnb1.S, lmnb2.L, lmnb3.L, mbd1.L, mbd1.S, mbd3.S, mcl1.L, mcl1.S, mcm3ap.L, mdm2.L, mdm2.S, med16.L, med16.S, med21.L,
med26.L, med26.S, med7.L, med7.S, med9.L, med9.S, mideas.L, mideas.S, mier1.S, mier3.L, mier3.S, morc3.2.L, morc3.S, msl1.L, msl1.S, mtrex.L, mtrex.S, napepld.L, napepld.S, nop53.L, npm1.L, npm1.S, nr2e1.L, nr2e1.S, nsd1.L,
nsd1.S, nsd2.L, nudt16.L, nxf1.L, nxf1.S, ogg1.L, parp2.L, parp2.S, pcgf2.L, pcgf2.S, pcgf5.L, pdik1l.L, pdik1l.S, pes1.L, phf13.L, phf13.S, phf20.L, phf20l1.L, phf20l1.S, polr1h.L, polr2a.L, polr2a.S, polr2h.L, polr2h.S, polr2k.S,
polr3f.L, ppp1ca.L, ppp1cc.L, ppp1cc.S, ppp2r5c.L, ppp2r5c.S, prdm8.L, prdm8.S, prmt1.L, prmt1.S, prmt8.S, prpf19.L, prpf6.L, prpf6.S, psmb8.L, pum3.L, pum3.S, pym1.L, rangap1.S, rbm11.L, rbm11.S, rbm15b.L, rbm15b.S, rbm17.L, rbm19.L,
rbm26.S, rbm27.L, rbm27.S, rbm7.L, rbm7.S, rbmx2.L, recql5.L, rere.S, ring1.L, ring1.S, rmnd5a.L, rmnd5a.S, rprd1b.L, rprd1b.S, rragc.S, rragd.L, rragd.S, rtf1.L, sall1.L, sall1.S, sall4.L, sart3.L, sbds.L, sbds.S, scnm1.L,
sf1.S, shq1.L, smu1.L, smu1.S, snrnp70.L, snrnp70.S, srsf10.L, srsf10.S, stk35.L, stk35l.S, suds3.L, suds3.S, syncrip.L, syncrip.S, tab2.L, tab2.S, tbl1xr1.L, tbl1xr1.S, tcea1.L, tcea1.S, tdg.S, terf1.L, terf2ip.L, tex10.S, thap1.L,
thap1.S, top2a.L, top2b.L, top2b.S, top3a.L, trerf1.L, trerf1.S, trim33.L, trip12.L, trip12.S, wdhd1.L, wdr12.S, wdr18.L, wdr18.S, wtap.L, yeats4.L, yeats4.S

Genes annotated directly: located in, TAS (15):
- arpp19.L (cAMP regulated phosphoprotein 19kDa L homeolog)
- cdc45.L (cell division cycle 45 L homeolog)
- ctnnb1.L (catenin beta 1 L homeolog)
- ensa.S (endosulfine alpha S homeolog)
- gbx2.2.L (gastrulation brain homeobox 2, gene 2 L homeolog)
- h3c14.L (H3 clustered histone 14 L homeolog)
- mastl.L (microtubule associated serine/threonine kinase like L homeolog)
- msx1.S (msh homeobox 1 S homeolog)
- neil3.L (nei-like DNA glycosylase 3 L homeolog)
- notch1.S (notch 1 receptor S homeolog)
- pax3.S (paired box 3 S homeolog)
- ppp2r2d.S (protein phosphatase 2 regulatory subunit B, delta S homeolog)
- tcf7l1.L (transcription factor 7 like 1 L homeolog)
- tfap2a.S (transcription factor AP-2 alpha S homeolog)
- tle4.S (TLE family member 4, transcriptional corepressor S homeolog)

Genes annotated directly: located in, ISS; IEA (16):
- srrt.L (serrate, RNA effector molecule L homeolog)
- ddx21.S (DEAD-box helicase 21 S homeolog)
- traip.L (TRAF interacting protein L homeolog)
- mau2.S (MAU2, sister chromatid cohesion factor S homeolog)
- fyttd1.S (forty-two-three domain containing 1 S homeolog)
- lmna.L (lamin A/C L homeolog)
- pes1.S (pescadillo ribosomal biogenesis factor 1 S homeolog)
- dhx9.L (DEAH-box helicase 9 L homeolog)
- zcchc8.L (zinc finger CCHC-type containing 8 L homeolog)
- wrn.L (Werner syndrome, RecQ helicase-like L homeolog)
- jmjd6.L (jumonji domain containing 6 L homeolog)
- cpsf6.S (cleavage and polyadenylation specific factor 6 S homeolog)
- ddx21.L (DEAD-box helicase 21 L homeolog)
- cops9.S (COP9 signalosome subunit 9 S homeolog)
- jmjd6.S (jumonji domain containing 6 S homeolog)
- srrt.S (serrate, RNA effector molecule S homeolog)

Shown not to apply (1):
- ddx6.L (DEAD-box helicase 6 L homeolog): located in, IDA PMID:9023105

Further genes annotated to more specific terms (299):
abitram.S, aebp2.S, alkbh5.L, alyref.L, ankrd2.L, ankrd2.S, anp32e.L, arglu1.S, arih1.L, ark2c.L, ark2c.S, arl6ip4.L, ascc3.L, ash2l.L, ash2l.S, atoh8.L, atoh8.S, atr.L, casc3.L, casc3.S, casp8ap2.L, casp8ap2.S, ccnh.L, cdc5l.L, cdc5l.S,
cdc73.L, cdc73.S, cdk12.L, cdk12.S, cdk13.L, cdk7.L, cdk9.L, cdk9.S, chd8.L, chd8.S, chfr.L, chfr.S, coil.L, crnkl1.S, csnk1a1.L, ctr9.L, ctr9.S, cwc22.S, cxxc1.S, dazap2.L, dazap2.S, ddx46.L, dgkq.S, dhx36.L, dhx36.S,
dido1.S, dkc1.L, dpy30.L, dpy30.S, dydc1.L, dyrk1a.2.L, dyrk1a.L, dyrk1a.S, eed.L, eed.S, eif4e1b.S, ell.L, ell.S, ell2.L, ell2.S, ell3.L, ell3.S, eloa.L, eloa.S, elob.L, elp4.S, ezh2.L, ezh2.S, fam76b.S, frg1.L,
fto.L, gemin2.S, gins1.S, gins3.L, gins4.L, gtf2a1.L, gtf2a1.S, gtf2a1l.L, gtf2a2.L, gtf2a2.S, gtf2e2.L, gtf2f2.L, gtf2f2.S, gtf2h2.S, gtf2h3.L, habp4.L, habp4.S, hmbox1.L, hmbox1.S, hnrnpu.L, hnrnpu.S, ice2.L, ing3.L, inppl1a.L, kdm3b.L,
kdm3b.S, khnyn.L, khnyn.S, klhl20.L, kmt2a.L, kmt2a.S, kmt2c.S, leo1.L, leo1.S, magoh.L, maml1.L, maml2.L, maml2.S, maml3.S, mapk7.L, mbd2.L, mbd2.S, mcm2.L, mcm3.L, mcm4.L, mcm4.S, mcm5.L, mcm5.S, mcm6.2.L, mcm7.L,
mcm7.S, mcrs1.L, mcrs1.S, mecom.S, meox2.L, mnat1.L, mtor.L, n4bp1.L, n4bp1.S, nbn.L, ncor2.S, nelfe.L, nelfe.S, nono.L, nsmce2.L, nudt21.L, paf1.L, patl1.L, pelp1.L, pias1.L, pias1.S, pias2.L, pias2.S, pias3.L, pin1.L,
pin1.S, pnn.L, pnn.S, polr2d.L, polr2e.L, polr2f.L, polr2f.S, polr2g.S, polr2i.L, polr2i.S, polr2j.L, polr2l.L, polr2l.S, ppargc1a.L, ppargc1a.S, ppih.L, ppp1r8.L, ppp1r8.S, pqbp1.L, pqbp1.S, prim1.S, prim2.S, prpf18.L, prpf31.L, prpf31.S,
prpf4.L, prpf40a.L, prpf40a.S, prpf40b.L, prpf40b.S, psme4.L, pten.L, pten.S, rbbp4.L, rbbp4.S, rbbp5.S, rbbp7.L, rbm8a.L, rbm8a.S, rchy1.L, rfwd3.L, rfwd3.S, rnf111.L, rnf111.S, rnf34.L, rnf34.S, rnf4.L, rnf4.S, rnps1.L, rnps1.S,
rpa1.L, rpa2.L, rpa2.S, ruvbl1.S, ruvbl2.L, sap30l.L, sap30l.S, sarnp.L, sarnp.S, setd1a.L, setd1a.S, setd1b.L, setd1b.S, sf3a1.L, sf3a1.S, sf3b1.L, sf3b1.S, sfpq.L, sfpq.S, sgo1.L, siral1.L, siral1.S, skic8.L, skic8.S, slu7.L,
smc5.S, smc6.L, smn1.L, smn1.S, smndc1.S, spop.L, spop.S, sqstm1.L, srp54.L, srp54.S, srsf1.L, srsf5a.L, srsf5a.S, srsf6.L, srsf6.S, sumo1.L, sumo1.S, sumo3.L, supt16h.L, supt16h.S, supt4h1.L, sympk.S, taf1.L, taf11.S, taf12.L,
taf12.S, taf2.L, taf2.S, taf4.L, taf4.S, taf4b.S, taf6.L, taf6l.S, taf7L.L, taf8.S, tbp.L, tdp2.S, tdrd3.S, tenm2.L, tgs1.L, tgs1.S, thoc3.L, thoc5.L, thoc5.S, thoc7.S, tia1.L, toe1.L, toe1.S, tp53bp1.L, tp53inp1.L,
tp53inp1.S, tp53inp2.L, tp53inp2.S, usp7.L, usp7.S, vrk1.L, vrk1.S, wdr5.L, wdr5.S, wdr77.S, wrap53.L, wt1.L, wt1.S, ylpm1.L, zc3h12a.L, zc3h12a.S, zc3h12b.L, zc3h12b.S, zc3h12c.L, zc3h14.L, zc3h14.S, zmcm3.L, znf830.S, zpr1.L

Identifier: GO:0005654
Parent terms: is a cellular anatomical structure; part of nuclear lumen
Child terms with annotated genes: histone deacetylase complex (12); transcription elongation factor complex (31); nuclear body (229); DNA replication preinitiation complex (14); histone methyltransferase complex (37); nuclear DNA-directed RNA polymerase complex (51)
